# B cell chemotaxis

Organism: Rattus norvegicus
Source: Gene Ontology annotations
Aspect: biological process
Evidence codes: IEA electronic annotation; ISO sequence orthology; ISS sequence or structural similarity

The directed movement of a B cell guided by a specific chemical concentration gradient. Movement may be towards a higher concentration (positive chemotaxis) or towards a lower concentration (negative chemotaxis).

Genes annotated directly (5):
- Cxcl13 (C-X-C motif chemokine ligand 13): involved in, ISO
- Hsd3b7 (hydroxy-delta-5-steroid dehydrogenase, 3 beta- and steroid delta-isomerase 7): involved in, ISS; ISO
- Gas6 (growth arrest specific 6): involved in, ISS; IEA; ISO
- Cyp7b1 (cytochrome P450 family 7 subfamily B member 1): involved in, ISS; ISO
- Ch25h (cholesterol 25-hydroxylase): involved in, ISS; ISO

Identifier: GO:0035754
Parent terms: is a lymphocyte chemotaxis
Child terms with annotated genes: B cell chemotaxis across high endothelial venule (1)
